Transcription factor: ZNF391 (zinc finger protein 391)
Species: Homo sapiens
Database: ChEA3 tissue library, urinary
Content: genes co-expressed with the factor in samples of this tissue

Co-expressed genes (300):
PAICS, ZKSCAN8, PPP1CC, TRMT5, MTREX, ARHGAP19, CDC7, FBXO5, HMG20A, CHEK1, TOMM20, SCML2, COA7, HDAC2, ZNF589, CCDC117, IREB2, CHEK2, ADD2, PPM1E, SLC35B4, TXLNG, KIF5A, SF3B3, MSH6,
LARS1, BUB3, SUV39H2, DIS3, CCNJ, AIRIM, XPO5, WDCP, CNOT6, CENPH, G2E3, PAXIP1, PHF6, GINS1, POLR3A, RPRD1A, WDHD1, LIN28B, DESI2, NUP43, HEATR6, OCRL, GPR63, ACVR2B, BLM,
MAD2L1, DTL, MRPS27, TEX10, DHX33, AUNIP, MRPL30, RPAP3, NCAPG2, DDIAS, EXOSC2, TTK, MIS12, ZNF398, RFXAP, NUP160, GMPS, NUP205, HBS1L, DCTN4, RBBP4, MTX3, CHRNA3, CPSF2, ZKSCAN5,
POLR1B, XPO1, INTS7, NAA15, DCLRE1A, ZBTB39, NEMP1, SRPK1, SNRNP48, NKAPD1, DNA2, ORC2, BORA, ELP2, GTF3C3, NUP50, CAMKV, IGF2BP1, MATR3, BUB1B, CDC23, ORC1, WDR3, XPOT, WDR12,
ERI2, PPAT, HNRNPC, FANCD2, NOL11, CKAP2, NDC1, RNF8, RBM12, G3BP1, SLAIN1, RNF138, TSLIG3B, NAT10, ZSCAN12, DIS3L, ALKBH8, LSM12, EXO1, EXOSC9, CRKL, GNL2, KRR1, MSH2, ALG8,
NUP133, ZNF138, SIMC1, NAA25, DCAF16, RPL7L1, TRIM36, KIF11, RAD54B, GUF1, MTNAP1, COIL, NUDT11, BEND4, ZBTB24, PM20D2, TTF2, PPIL1, YARS1, KLHL23, RAD1, STK26, UNG, B4GALT6, IFT56,
POLR2D, MBLAC2, METTL2A, USP28, BUB1, FANCI, CCDC77, NONO, CDC25C, MASTL, IQCB1, PRPF38A, NEU3, TICRR, WASF1, GDPD1, PRIM1, RFC5, CKAP5, C10orf88, MMGT1, QRSL1, ERCC6L, CNTNAP2, TGDS,
THAP12, TEFM, ZNF24, CDCA7, ELOVL4, CS, MTARC1, SLC16A1, PRKAB2, RPL4, CHML, TMEM121B, GTF2H3, TSNAX, SUPT16H, ZBED8L, WDR75, MCM10, SKP2, MTHFD2, PDCD2, TFAM, ZNF146, LIG3, GPRASP3,
SERBP1, AGK, CDC6, ADAT2, BLMH, TIPIN, WDR76, MCM6, SIKE1, PRR3, IPO7, IMPDH2, TBC1D31, DPH5, NUDT21, MCM3, NUCKS1, TIMM8A, NKRF, EARS2, C18orf54, CEP57L1, EIF2S3, CFAP263, ZMYM1,
TXNDC16, CDC25A, RP11-554D14.2, RAD51AP1, NLN, RAVER2, GTF3C4, SUPV3L1, ZNF215, DDX20, DEPDC1, ZBTB33, PLEKHA8, CTPS1, PARP1, FAM216A, POU4F1, ISG20L2, ARHGEF39, PREP, GMNN, ZNF317, CCDC138, CLNS1A, RDM1,
RMI2, CCDC28A-AS1, SFXN1, CENPI, NELL2, HSF2, MDC1, LIN9, ZNF714, MEIOC, RIOK2, CCNA2, C5orf22, TSR1, SLC27A6, MTBP, ABCE1, CENPV, POLA2, POLA1, RIMOC1, RBBP7, VPS33A, THUMPD2, IPO9,
ARL5B, RNPS1, SPRTN, ZWILCH, CCP110, ENAH, CTPS2, DFFA, TAF5, NOLC1, NR6A1, GNAL, ARID3B, HROB, RCC2, ZIC2, DNAJC18, STIL, DPYSL5, DTD2, TIMELESS, TARS1, NUP54, NUP35, UTP6
